microRNA set: GO0008097 5s rrna binding
Species: Mus musculus
Database: miEAA, miRWalk GO mature

microRNAs (1):
mmu-miR-124-3p
